Phenotype: cytokinesis: absent (sodium chloride)
Species: Saccharomyces cerevisiae S288C
Database: Saccharomyces Genome Database phenotype annotations
Parent terms: is a cytokinesis: absent

Genes whose perturbation gives this phenotype (2):
- HOG1 (mitogen-activated protein kinase HOG1): null, homozygous diploid, YEPD, null mutant goes through multiple rounds of bud formation and nuclear division in high osmolarity me PMID:7941729
- PBS2 (mitogen-activated protein kinase kinase PBS2): null, homozygous diploid, YEPD, null mutant does through multiple rounds of bud formation and nuclear division in high osmolarity me PMID:7941729
